# ZNF490 (zinc finger protein 490)

Organism: Homo sapiens
Source: ChEA3 tissue library, lymphatic
Content: genes co-expressed with the factor in samples of this tissue

Co-expressed genes (300):
RP11-386I23.1, YWHAQP5, PLEKHD1, RP5-1000K24.2, CEACAM22P, BNIP3P28, RP11-77H9.1, IZUMO2, CA6, RP11-849H4.2, FAM221A, HNRNPA3P15, ZNF430, RP11-307A17.2, TMPRSS11BNL, EFCAB5, RP11-586D19.1, DUSP28, SMIM31, ATP6V0A2, LRRD1, PRR19, SLC19A4P, KIF6, ZCCHC7,
FOXL2NB, ZNF543, GSTT4, AC074019.2, AGBL4, KCNA7, SLC28A2, NDE1, RAD54L2, CYP4F8, RP11-503N18.5, HYKK, AC005176.2, PDE6A, ZNF674, ZNF157, HAP1, FOXI3, RP11-294O2.1, KLC3, ZNF141, PRSS40A, SLC5A5, FBXO48, AC008686.1,
MOBP, CDK12, RP11-507M3.1, ZNF506, MYLK3, ASB14, RP1-34L19.1, RP11-428G5.7, NANOG, ZNF562, MRPS17P1, ZIK1P1, IGHVII-44-3, PANO1, AMD1P4, SHISAL2A, STAC2, NPFFR1, INTS6, CSPG4P12, SAG, ATP5MGL, ALG11, HNRNPA1P54, RP11-364B6.2,
USF3, BOLL, CATSPER2, ZNF773, DISP2, MYH7B, ZNF250, OLA1P3, RPL32P3, TRIM72, NYAP2, ZNF283, ZNF445, SLC14A2, MEIOC, CATSPERG, CCDC18, ADCY2, PNLIPP1, MLANA, OR7E94P, PAPOLG, AL645728.1, TMEM78, CTC-539A10.7,
AC016712.1, RP11-266I3.1, MTCO3P21, RP5-1198O20.5, PPP5D1P, RP11-209M4.1, RP11-44D5.1, RPS20P22, KRTAP9-6, RP11-570L14.1, ZNF681, SLC35E3, CDKL5, METTL6, SLC6A20, CH17-60O17.11, IGHVII-44-2D, EP300, RPL7P41, RRP8, FTLP10, MAS1, AL365202.1, OR7A17, XKR9,
TNRC6B, CCDC62, RP11-597G23.1, RP11-382D8.5, COA1, LDHBP1, RNF222, MAGEA10, CNOT4, TMEM105, USP9YP3, AC110926.4, KRT8P46, NUCLEOLINP1, AL353898.1, ZNF85, PHKG1, CFAP97D1, CLDN20, SLC13A4, RLIMP1, SLCO1A2, AF111168.1, RP5-1049G16.4, ARHGAP42P5,
PCDHB1, PMCHL1, ODCP, POU5F2, PCDHA10, LRRC18, KMT2E, CACNG8, NPAP1, P2RX3, ILDR1, MYCBP2, RP11-30L15.4, AARD, MED15P9, UGT8, ZNF136, RUBCN, TRAPPC2, RP11-566K19.12, MGC2752, VSNL1, SMAD2, RP13-130D24.1, GALR1,
CRX, AC063976.7, RP11-804M7.1, C4orf36, LHX4, ATCAY, ECT2L, APOBEC3F, RGS17P1, ZNF721, RP11-339B9.1, OPRD1, HNRNPA1P40, OPRM1, ZNF273, MINAR2, RP11-231P20.2, CTD-2521M24.4, AC074141.3, TSPAN10, PHLPP2, ZNF714, TMPPE, RP11-483G21.3, ZNF284,
PABPC1P1, STAR, CTD-2542C24.2, IRGQ, RP11-10O17.1, CARINH, RNF223, RPS2P45, OR8S1, MTND1P10, ZNF92, SLC52A1, PFN1P2, JARID2, TUBD1, MRLN, BEND2, LRRC37A5P, ZNF675, SMARCE1P1, RNF111, ZNF570, SPACA7, RP11-267N12.2, CYP3A43,
RUFY2, CEP192, WNT9B, RPL21P8, RP11-308D16.2, ATXN3, ABC7-42418200C9.1, SIMC1, AL356289.1, FRRS1L, RPS15AP10, SPDYE3, L2HGDH, NSD3, RP11-624J6.2, C2orf81, TMEM52B, GSDMA, AC025335.1, ZNF774, MGAT4EP, FARP2, ZNF292, HNRNPA1P53, RP11-401N16.2,
TDRD12, ACBD7, PSMD10P1, RP11-286N22.8, TMEM130, ASH1L, C10orf95, SLC25A21, PAAF1, ST18, INGX, PABIR3, LYRM7, HNRNPA1P49, NDE1P2, ZNF546, STPG1, RP11-531F16.3, DCDC1, ABHD1, ZNF419, NOS1, HINFP, RP11-322D14.1, FAM221B,
ZNF793, AC012513.4, ZNF556, TERB1, OR52U1P, PGBD4, PDE11A, NPAT, MAP3K15, RP11-597D13.7, CHRNB1, RP11-114G11.3, MTND4P23, TM4SF20, SPEN, CEP135, KMT2A, RTBDN, DLEU1, RP1-217P22.2, TMEM156, SLC60A1, RP11-383J24.2, NPAP1P3, VRTN
